# catalytic activity, acting on a nucleic acid

Organism: Danio rerio
Source: Gene Ontology annotations
Aspect: molecular function
Further genes annotated only to more specific terms: 418
Evidence codes: IEA electronic annotation

Catalytic activity that acts to modify a nucleic acid.

Genes annotated directly: enables, IEA (4):
- mettl14 (methyltransferase 14, N6-adenosine-methyltransferase non-catalytic subunit)
- mettl4 (methyltransferase 4, N6-adenosine)
- polg (polymerase (DNA directed), gamma)
- wrn (WRN RecQ like helicase)

Identifier: GO:0140640
Parent terms: is a catalytic activity
Child terms with annotated genes: helicase activity (91); nuclease activity (113); catalytic activity, acting on DNA (169); catalytic activity, acting on RNA (259); annealing activity (1)
